muscularis mucosa of ventral pelvic urethra of male
Mus musculus, Alliance of Genome Resources curated wild-type expression

The muscularis mucosa of ventral pelvic urethra of male (TS:25-TS:28) is a thin, discontinuous layer comprised of wisps of smooth muscle, located between the lamina propria and the submucosa. Expresses markers of smooth muscle including ACTA2-protein and smooth muscle alpha actin (Acta2), desmin and actin.

Identifier: EMAPA:32297
Parent terms: part of mesenchymal layer of ventral pelvic urethra of male; part of muscularis mucosa of pelvic urethra of male
Aspect: anatomical structure

Genes expressed here (30):
- Acta2 (actin alpha 2, smooth muscle, aorta): (TS25, RNA in situ) PMID:21905163; (TS25, RNA in situ)
- Actg2 (actin, gamma 2, smooth muscle, enteric): (TS25, RNA in situ) PMID:21905163; (TS25, RNA in situ)
- Axin2 (axin 2): (TS25, RNA in situ)
- Dnmt1 (DNA methyltransferase 1): (TS26, RNA in situ)
- Dnmt3a (DNA methyltransferase 3A): (TS25, RNA in situ); (TS25, RNA in situ) PMID:21905163
- Dnmt3b (DNA methyltransferase 3B): (TS28, RNA in situ); (TS26, RNA in situ)
- Ets1 (Ets proto-oncogene 1, transcription factor): (TS25, RNA in situ)
- Fzd7 (frizzled class receptor 7): (TS25, RNA in situ)
- Ilf3 (interleukin enhancer binding factor 3): (TS25, RNA in situ) PMID:21905163; (TS25, RNA in situ)
- Itga4 (integrin alpha 4): (TS25, RNA in situ)
- Jag1 (jagged 1): (TS25, RNA in situ) PMID:21905163; (TS25, RNA in situ)
- Kdm1a (lysine (K)-specific demethylase 1A): (TS25, RNA in situ); (TS28, RNA in situ); 1 more
- Pdgfrb (platelet derived growth factor receptor, beta polypeptide): (TS25, RNA in situ) PMID:21905163; (TS25, RNA in situ)
- Pelo (pelota mRNA surveillance and ribosome rescue factor): (TS25, RNA in situ) PMID:21905163; (TS25, RNA in situ)
- Ptk2 (PTK2 protein tyrosine kinase 2): (TS25, RNA in situ); (TS25, RNA in situ) PMID:21905163
- Rac1 (Rac family small GTPase 1): (TS25, RNA in situ) PMID:21905163; (TS25, RNA in situ)
- Rgs5 (regulator of G-protein signaling 5): (TS25, RNA in situ) PMID:21905163; (TS25, RNA in situ)
- Rspo1 (R-spondin 1): (TS25, RNA in situ)
- Rspo2 (R-spondin 2): (TS25, RNA in situ)
- Rspo4 (R-spondin 4): (TS25, RNA in situ); (TS28, RNA in situ)
- Snai1 (snail family zinc finger 1): (TS25, RNA in situ)
- Snai2 (snail family zinc finger 2): (TS25, RNA in situ) PMID:21905163; (TS25, RNA in situ)
- Sulf2 (sulfatase 2): (TS25, RNA in situ) PMID:23074159
- Twist1 (twist basic helix-loop-helix transcription factor 1): (TS25, RNA in situ)
- Twist2 (twist basic helix-loop-helix transcription factor 2): (TS25, RNA in situ)
- Wnt16 (WNT family member 16): (TS25, RNA in situ)
- Wnt5a (WNT family member 5A): (TS25, RNA in situ); (TS28, RNA in situ)
- Wnt5b (WNT family member 5B): (TS25, RNA in situ); (TS28, RNA in situ)
- Wnt9a (WNT family member 9A): (TS25, RNA in situ); (TS28, RNA in situ)
- Zeb2 (zinc finger E-box binding homeobox 2): (TS25, RNA in situ)
